Set: WHITE BLOOD CELL TYPES
Species: Homo sapiens
Database: Enrichr library GWAS Catalog 2025
Set type: genes mapped to variants associated with a trait
Resource: https://www.ebi.ac.uk/gwas

Genes (19):
- ACOXL (acyl-CoA oxidase like)
- BMP7 (bone morphogenetic protein 7)
- CDK6 (cyclin dependent kinase 6)
- CSF3 (colony stimulating factor 3)
- CXCL2 (C-X-C motif chemokine ligand 2)
- ERG (ETS transcription factor ERG)
- GATA2 (GATA binding protein 2)
- GSDMC (gasdermin C)
- HBS1L (HBS1 like translational GTPase)
- HLA-C (major histocompatibility complex, class I, C)
- ITGA4 (integrin subunit alpha 4)
- LMO4 (LIM domain only 4)
- MYB (MYB proto-oncogene, transcription factor)
- NAALAD2 (N-acetylated alpha-linked acidic dipeptidase 2)
- PSMD3 (proteasome 26S subunit, non-ATPase 3)
- SLC45A3 (solute carrier family 45 member 3)
- SLC9A4 (solute carrier family 9 member A4)
- STXBP6 (syntaxin binding protein 6)
- TAS1R1 (taste 1 receptor member 1)
